Gene list: abnormal lens vesicle development
Species: Mus musculus (genes given as human orthologs)
Database: Harmonizome dataset MPO Gene-Phenotype Associations
Description: malformation or abnormal patterning of the ectodermal invagination that forms opposite the optic cup in the primordium of the lens of the eye (Mammalian Phenotype Ontology, MP_0001292)
Link: http://www.informatics.jax.org/searches/Phat.cgi?id=MP:0001292
Set type: phenotype
Association: gene-phenotype associations from phenotyping studies of knockout mice
Measurement: association by various assays depending on phenotype

Genes (13):
- BMP7 (bone morphogenetic protein 7)
- FOXE3 (forkhead box E3)
- GJE1 (gap junction protein epsilon 1)
- GRIP1 (glutamate receptor interacting protein 1)
- MAB21L1 (mab-21 like 1)
- MAB21L2 (mab-21 like 2)
- MAF (MAF bZIP transcription factor)
- MSX2 (msh homeobox 2)
- MYCN (MYCN proto-oncogene, bHLH transcription factor)
- PAX6 (paired box 6)
- RAB23 (RAB23, member RAS oncogene family)
- SOX1 (SRY-box transcription factor 1)
- TFAP2A (transcription factor AP-2 alpha)
